microRNA set: Hypertrophic cardiomyopathy
Species: Rattus norvegicus
Database: miEAA, KEGG mature

microRNAs (10):
rno-miR-206-3p rno-miR-293-5p rno-miR-124-3p rno-miR-1-3p rno-miR-29b-3p rno-miR-29c-3p rno-miR-320-3p rno-miR-338-3p rno-miR-200a-3p rno-miR-21-5p
